# ceratobranchial 5 replacement  tooth

Organism: Danio rerio
Source: ZFIN single-gene phenotypes, by affected structure or process
Aspect: zebrafish anatomy

Is a multi-tissue structure composed of dentine, enameloid and tooth pulp that develops from the dental organ.  These structures successively replace the primary  ceratobranchial teeth.

Genes whose perturbation gives this phenotype (1):
- scpp5 (secretory calcium-binding phosphoprotein 5): (absence of anatomical entity) scpp5<zf3687/zf3687> ZDB-PUB-210820-2; (absence of anatomical entity) scpp5<zf3686/zf3686> ZDB-PUB-210820-2

Further genes annotated to more specific terms (1):
axin1

Identifier: ZFA:0005849
Parent terms: is a ceratobranchial 5 tooth
Child terms with annotated genes: replacement tooth 4V (1)
